Organism: Homo sapiens
Source: ChEA3 tissue library, hematopoietic
Content: genes co-expressed with the factor in samples of this tissue

Co-expressed genes (300):
RP11-588L15.1, RP11-386M24.1, RPL5P5, RP11-133L14.2, MTUS2, RPS6P8, DCANP1, GSTM4, SETD1A, RP11-278J20.2, C14orf39, PHGR1, RHOQP1, ATP5PBP3, RPS3AP32, PTCD1, AC006335.2, ORC1, VWA5B1, RP11-438N5.2, HMGB1P47, UBE3AP2, DMAP1, HSPB1P1, PI4KA,
CDV3P1, CHL1, MFSD12, HOXA2, MAP2K7, MRPS28, ECEL1P1, RSU1P1, CASTOR3P, HNRNPKP3, LILRP1, CAMTA1, WASH3P, RP11-1070B7.3, PCYOX1L, TMEM237, PEX16, RP11-1074O12.1, RP11-139K1.2, RPL37AP1, RP11-175P13.3, CEP295NL, RP11-165H4.2, RP11-390F10.3, RP11-771F20.1,
BAP1, IL6R, BANF2, MYL12AP1, SLC25A25, TEP1, CDK11A, EPM2AIP1, SERTAD3, SRRM5, TAF5L, RP11-244E17.1, EMILIN2, TMX2P1, NOTCH2NLA, COQ4, RPL29P12, ANKRD11, RPSAP46, URB2, NBPF25P, SNRPEP4, BNIP3P42, EED, OSBPL2,
HSP90AA4P, RPL14P1, HEATR3, ATP6V0C, POLM, CASQ2, RPS3AP12, GATD1, CH17-13I23.2, GAPDHP70, TEX46, PPM1G, HMGN2P35, YWHAQP6, RNF138P1, PCMTD1P2, PHYKPL, MPC1L, VPS51, KMT2B, RP11-379J13.1, AC000111.4, DEFB123, DDX24, NIPBL,
RP11-515C16.7, RP11-268P4.2, EEF1A1P15, HNRNPA1P37, NSRP1, AC005363.9, CCR2, IGHVII-20-3, MTCO3P12, RP11-548K12.5, RRAGD, MYT1L, FRG2FP, AC004941.5, TNFRSF6B, RBM15, TLL1, BDP1, AC073135.3, RP11-326L9.2, RP4-736I12.1, RPS8P3, ENPP7P2, BNIP3P13, HMGB3P4,
FCF1, KDM2A, CTD-2542C24.9, AKAP17A, MYO9B, RP11-438P9.1, CTD-2302A16.2, RP11-496I2.4, AC092421.1, RP11-61G24.1, OR9G1, AKT2, ASCL4, GSTM3, ITPRIP, BSNDP3, PAICSP7, TSPAN3, RP11-360K13.2, ZZEF1, DOHH, BNIP3P16, DDX51, MARCHF4, PPHLN1,
DOCK10, CYP4F9P, OR2AT2P, RP1-303A1.1, PNN, NUDT14, DIDO1, ZBTB7A, SEBOX, SNRPGP15, TAF5, TUBA5P, POMP, S100PBP, GOLGB1, KRT18P13, AC123900.2, RAD1P2, RP1-95L4.3, FUNDC1, MTRNR2L2, MTCL3, OTUB2, NAA10, ZNF800,
NLRP9P1, ATAD3B, IDH3A, SPA17P1, TRIM77BP, COPG2, WASH6P, LRRC72, TEX47, CRYBG1, ACIN1, RP11-315D13.1, RP11-539D10.2, PHRF1, COX6CP6, P2RX1, KRT18P27, RPL12P25, ST13P14, RP11-250H24.2, PPIAP31, RP11-1081L13.3, CFAP251, TM9SF3, WDR26,
PELP1, OR10D5P, RP11-351O1.3, RP11-1060J15.5, STRN4, LRRFIP1, RP11-159H20.3, OR52E6, FERMT1, CCS, ZNF965P, HSF1, RP4-663N10.3, AC008069.2, D2HGDH, RP11-321L2.3, ACCS, RPE65, WDR11, SLITRK4, ROBO2, RGCC, APOL3, KMT2D, HMGN1P11,
ZNF316, MTATP8P1, GOLGA2P10, RPS20P25, IER5, METTL26, REL, CFAP65, HAVCR2, AC079355.1, SAFB, BRD2, NCCRP1, KRT8P8, SNX18P4, PTBP1, IFT122, POM121C, CDYL2, MYO18A, RP11-560O20.1, ARHGAP45, CSNK1E, RP11-352E6.2, POLG,
FAM89B, MUC20, NDUFS6, YBX1P6, RP11-420K10.1, RNF114, RHBG, TMEM106A, AC005229.7, AGPS-DT, RP11-399F4.1, SLTM, SMG1, IRF8, TMIGD2, RP11-128B16.5, AC079907.1, RP11-510M2.4, RP11-366M4.2, KLHL22, HIPK3, RSRC2, MAP1A, RP11-111A24.2, C16orf95,
EMSY, LAPTM4BP2, YTHDC1, FNBP4, RP11-30B1.1, TRAF3IP3, AC009474.1, RP11-927P21.9, ZEB2, PRKAG2, ASXL1, ECPAS, RPS29P6, PDGFD, RP11-436P7.1, SRRM2, SP100, IFT140, RP11-44M6.3, RBM22P4, RPL30P15, RNF138, EPHB6, PIAS4, RAD23B

Transcription factor: SAFB2 (scaffold attachment factor B2)
